# Elevated circulating HDL-C concentration

Organism: Homo sapiens
Source: Human Phenotype Ontology gene annotations

The concentration of high-density lipoprotein cholesterol in the blood circulation is above the upper limit of normal.

Genes with this phenotype in their diseases (3):
- APOC3 (apolipoprotein C3): apolipoprotein c-III deficiency (OMIM:614028)
- CETP (cholesteryl ester transfer protein): cholesterol-ester transfer protein deficiency (OMIM:143470)
- LIPC (lipase C, hepatic type): hyperlipidemia due to hepatic triglyceride lipase deficiency (OMIM:614025, 1/1); Hyperlipidemia due to hepatic triacylglycerol lipase deficiency (ORPHA:140905, obligate)

Identifier: HP:0012184
Synonyms: Elevated high-density lipoprotein cholesterol concentration; Elevated high-density lipoprotein cholesterol level; Elevated high-density lipoprotein cholesterol level in blood; High blood HDL level; Hyperalphalipoproteinemia; Increased circulating high-density lipoprotein levels
Parent terms: is a Hyperlipoproteinemia; is a Abnormal circulating HDL-C concentration
